ZNF701 (zinc finger protein 701)
Homo sapiens, ChEA3, GTEx co-expression library

Content: the 300 genes whose expression follows the factor's most closely across GTEx samples

Co-expressed genes (300):
RNASEL TIRAP PIGB ZNF557 ZNF230 NMI IL10RB SLFN12 IRAK4 VIM-AS1 DCLRE1C TRIM34 ZNF490 GTF2H2C LHX4 CXorf38 TRIM21 ZNF845 CARD8-AS1 C14orf93 ASTE1 ASB7 FADD NSUN3 TLR6
ALPK1 ZNF763 HAUS4 ZNF808 IRF2 ZNF564 LRRC57 MAPK14 SCYL3 DOK1 ZNF780A ZNF611 PARP4 SWSAP1 NME6 CNN2 ZNF799 MOB1A SRBD1 TMEM260 SNAP23 ISY1 CAP1 RP2 KIN
AP5B1 MSL3 TLR1 FBXO38 ZNF813 TMPPE ZBTB34 SMCR8 CARD6 TRIP4 ZNF669 NUMB TYW5 XRN2 ZSWIM3 TRIM25 ZNF224 ARL11 ZNF417 CCDC174 PIGBOS1 ARPC5 C16orf54 MOB3A ZNF93
MYD88 ZNF319 BCDIN3D HPS3 CIDEB FPGT CLP1 TLR8 KLLN ARHGDIB CGAS PIK3CD-AS1 TLR5 GDAP2 MPPE1 CTBS TREML2 KCNE3 P2RY13 PTAFR LINC01410 ARPC1B SP110 NAIF1 CLIC1
ZSCAN16 TASL ZNF350 ZNF619 RIPK3 CD58 SLC30A6 TPK1 MED18 PPP1R3D ZBTB3 MR1 B9D2 RPL32P3 NLRP12 ZNF852 HCG27 LRP10 NLRC4 RNF135 CCDC71 IL17RA ALOX12-AS1 CCNDBP1 H3-3A
SERPINE3 CSF2RB BIN3 NFAM1 EVI2B SIRPB2 LY96 PIK3CG METTL4 CD53 LAT2 ARSG KIAA0825 TIPE2 GPR132 ASB16-AS1 PPM1M ZNF81 ZNF264 CKLF TNFRSF10C COP1 MIS18BP1 TAF8 PRKCD
TAS2R40 GIMAP2 S1PR4 CYB5R4 GNAT2 AOAH-IT1 UBR5-DT GAPT ST20 APAF1 FCGR2A CXCR2 IGSF6 ZNF396 ICAM3 CYP1B1-AS1 SLC31A2 ATP6V0E1 ZNF765 TRIM56 LINC00528 GPR141 SYK GPR65 CPPED1
SLC22A4 RGS18 TRIM38 SOWAHD PIK3CD NUDT16L2P PIRAT1 RASGRP4 AQP9 SLC7A6OS RGS19 PEAK3 CLEC4E CASP8 RILPL2 DDX60L NCF4-AS1 ACAP2 ALG6 NAIP GCA SLC12A9 FRAT1 MXD3 RPS6KA1
MITD1 LINC01271 SPATA1 CEACAM4 ZNF468 SPG11 SELL ELF4 ARID3A CYBC1 LYN DOK3 LCP1 ZNF597 PYGL SCLT1 KCNH7 SP100 IMPDH1 USP15 NRBF2 ZNF155 RNF149 FLOT2 MX2
IRAK3 LINC02289 MNDA NCF2 CMTM6 RAB8A HACD4 VASP INTS8 PIAS1 MANBA STK17B CASP4 LINC02288 FPR1 NCF1C TTC9C HCLS1 ERICH1 TRMO VSIR IL18RAP ZNF586 MSL2 GMFG
CRLF3 UBR2 ADGRE2 FPR2 PLXNC1 SHKBP1 FGR TLR9 AGTRAP GNL3L CLEC4A FRAT2 SRGN LINC00954 GEMIN7-AS1 FUT7 CSF3R SIGLEC9 AIM2 TLR4 VMAC WASHC4 CDC42SE1 APOBEC3A LINC02285
MED17 GMIP PGGT1B SLA ZDHHC18 MILR1 IFITM2 PSMB8-AS1 RESF1 MCM9 NADK ZNF699 PTPN22 LILRA2 ELF1 IFNAR2 HCK WASHC2C C5AR2 FCGR1BP SLC9A8 BST1 SNX20 NKAP METTL25
